Organism: Homo sapiens
Source: miEAA, NPInter mature

microRNAs (2):
hsa-miR-874-3p hsa-miR-503-3p

microRNA set: RP5-956O18.3
